GO term: glycerophosphodiester transmembrane transporter activity
Species: Escherichia coli K-12
Database: Gene Ontology annotations
Description: Enables the transfer of glycerophosphodiesters from one side of a membrane to the other. Glycerophosphodiesters are small molecules composed of glycerol-3-phosphate and an alcohol, for example, glycerophosphoinositol.
Identifier: GO:0001406
Parent terms: is a organophosphate ester transmembrane transporter activity
Aspect: molecular function
Evidence codes: IBA biological aspect of ancestor; IDA direct assay

Genes annotated directly (2):
- ugpA (sn-glycerol 3-phosphate ABC transporter membrane subunit UgpA): enables, IDA PMID:2842304; IBA
- ugpC (sn-glycerol 3-phosphate ABC transporter ATP binding subunit): enables, IDA PMID:2842304; IBA
